Organism: Homo sapiens
Source: Probes & Drugs

Targets (7):
- PARE: inhibitor; biochemical pActivity 5.55; drug target
- GYRA: biochemical pActivity 6.69
- TOP2B (DNA topoisomerase II beta): inhibitor
- GYRB: biochemical pActivity 6.69
- PARC: inhibitor; biochemical pActivity 5.55; drug target
- TOP2A (DNA topoisomerase II alpha): inhibitor; biochemical pActivity 4.26
- ACHE (acetylcholinesterase (Yt blood group)): inhibitor

Compound: GEPOTIDACIN
